Organism: Rattus norvegicus
Source: miEAA, GO Annotations mature

microRNAs (1):
- rno-miR-17-5p

microRNA set: negative regulation of mitochondrial membrane permeability involved in apoptotic process (GO:1902109)
